Set: PMC10530916__F8
Species: Homo sapiens
Database: Harmonizome dataset PFOCR Pathway Figure Associations 2024
Description: Endoplasmic Reticulum Stress-Related Ten-Biomarker Risk Classifier for Survival Evaluation in Epithelial Ovarian Cancer and TRPM2: A Potential Therapeutic Target of Ovarian Cancer (Pathway Figure Optical Character Recognition, )
Study: PMC10530916
Link: https://pfocr.wikipathways.org/figures/PMC10530916__F8.html
Set type: pathway
Association: protein-pathway associations extracted from figures in published literature
Measurement: association by literature curation

Genes (10):
IL6, STAT3, STAT1, PPARG, TP53, HIF1A, RELA, NFKB1, ESR1, SP1
